Organism: Homo sapiens
Source: Harmonizome dataset COMPARTMENTS Text-mining Protein Localization Evidence Scores
Set type: cellular component
Association: protein-cellular component associations from automated text-mining of biomedical literature
Measurement: association by text-mining

Genes (2):
- SNORA29 (small nucleolar RNA, H/ACA box 29)
- HSPD1 (heat shock protein family D (Hsp60) member 1)

Gene set: pas complex
A class III phosphatidylinositol 3-kinase complex that contains a phosphatidylinositol-3-phosphate 5-kinase subunit (Fab1p in yeast; PIKfyve in mammals), a kinase activator, and a phosphatase, and may also contain additional proteins; it is involved in regulating the synthesis and turnover of phosphatidylinositol 3,5-bisphosphate. In mammals the complex is composed of PIKFYVE, FIG4 and VAC14. In yeast it is composed of Atg18p, Fig4p, Fab1p, Vac14p and Vac7p. (Gene Ontology, GO_0070772)
